Gene set: MP_ABNORMAL_INTERFERON_GAMMA_LEVEL
Species: Mus musculus
Database: MSigDB 2026.2.Mm, Mammalian Phenotype Ontology
Description: anomaly in the amount of the major interferon produced by mitogenically or antigenically stimulated lymphocytes that is involved in immunoregulation
Exact source: MP:0014843

Members (84):
Klra8, Irf1, Pip4k2c, Ace2, Samsn1, Il12a, Pld4, Stx11, Il12rb1, Unc93b1, Cd28, Il18, Tnf, Ccl2, Gpr183, Dhx58, Cd19, Rasal3, Ptpn6, Gimap5, Irgm1, Mavs, Trp53, Nkg7, Nod2,
Pcsk1, Mmp9, Socs2, Riox2, Map3k14, Il27ra, Lgals3bp, Il10, Ifngr1, Lyn, Trpm2, 1700016L21Rik, Ccr1, Mst1r, Usp18, Atf2, Il18bp, Irak4, Zranb1, Zc3h12c, Stat4, Cd44, Tnk2, Socs1, Copg1,
Sirt3, Pilrb1, Cav1, Nfil3, Stat1, Gnai2, Il10ra, Rab27a, Flt3, Ticam1, Ramp1, Vav1, Zg16, Muc5ac, Foxp3, Tnfrsf10b, Il2, Snrnp40, Znfx1, Lta, Polg, Tlr7, Icos, Bpi, Igtp,
Rhbdd3, Cxcl16, Mta2, Il12b, Dusp1, Prf1, Dusp22, Il4ra, Nrip1
